# MK-2461

Organism: Homo sapiens
Source: Harmonizome dataset DGIdb Drug Targets 2026
Set type: drug
Association: protein-drug associations by data aggregation and curation
Measurement: association by data aggregation

Genes (14):
MERTK MST1R NTRK2 MET FGFR2 FLT4 FGFR3 NTRK3 PDGFRB FGFR1 NTRK1 KDR FLT1 FLT3

Link: https://dgidb.org/results?searchType=drug&searchTerms=MK-2461
